SUSD6 (Homo sapiens): relations recorded in curated interaction databases

SUSD6 interacts with ADAMTSL4 (IntAct/BioGRID) [PMID 25416956]; DCUN1D1 (IntAct/BioGRID) [PMID 32296183]; ELAVL1 (BioGRID) [PMID 19322201]; FAM241B (IntAct/BioGRID) [PMID 32296183]; KRTAP1-3 (IntAct/BioGRID) [PMID 32296183]; KRTAP10-8 (IntAct/BioGRID) [PMID 25416956, 32296183]; MTURN (IntAct/BioGRID) [PMID 32296183]; NEDD4 (IntAct/BioGRID) [PMID 28514442, 33961781]; NEDD4L (IntAct/BioGRID) [PMID 26186194, 28514442, 33961781]; OTULIN (IntAct/BioGRID) [PMID 32296183]; STXBP4 (IntAct/BioGRID) [PMID 26186194, 28514442, 33961781]; TGOLN2 (BioGRID) [PMID 35696571]; TMEM19 (IntAct/BioGRID) [PMID 32296183]; TRIM25 (BioGRID) [PMID 29117863]; UBXN6 (IntAct/BioGRID) [PMID 32296183].